TCIRG1
Homo sapiens, miEAA, NPInter mature

microRNAs (6):
hsa-miR-106a-3p, hsa-miR-4735-5p, hsa-miR-34c-5p, hsa-miR-18b-5p, hsa-miR-493-5p, hsa-miR-18a-3p
